development of animal secondary female sexual characteristics
Mus musculus, Gene Ontology annotations

The process whose specific outcome is the progression of the secondary female sexual characteristics over time, from their formation to the mature structures. In female mammals, examples include growth of axillary and pubic hair, breast development and menstrual periods. Their development occurs in response to sex hormone secretion.

Identifier: GO:0046543
Synonyms: development of secondary female sexual characteristics; development of secondary female sexual characteristics, sensu Metazoa
Parent terms: is a development of animal secondary sexual characteristics; part of female sex differentiation
Child terms with annotated genes: thelarche (6)
Aspect: biological process
Evidence codes: IEA electronic annotation; IMP mutant phenotype; ISO sequence orthology

Genes annotated directly (4):
- Irf2bpl (interferon regulatory factor 2 binding protein-like): involved in, ISO
- Nell2 (NEL-like 2): involved in, ISO
- Stat5a (signal transducer and activator of transcription 5A): acts upstream of or within, IMP PMID:9630227 | involved in, IEA
- Stat5b (signal transducer and activator of transcription 5B): acts upstream of or within, IMP PMID:9630227 | involved in, IEA

Further genes annotated to more specific terms (6):
Phb2 Med1 Wnt5a Ncoa3 Areg Tgfb1
